# nuclear-transcribed mRNA catabolic process, non-stop decay

Organism: Gallus gallus
Source: Gene Ontology annotations
Aspect: biological process
Evidence codes: IBA biological aspect of ancestor; IEA electronic annotation

The chemical reactions and pathways resulting in the breakdown of the transcript body of a nuclear-transcribed mRNA that is lacking a stop codon.

Genes annotated directly (4):
- EXOSC1 (exosome component 1): involved in, IBA
- N4BP2 (NEDD4 binding protein 2): involved in, IEA
- PELO (pelota mRNA surveillance and ribosome rescue factor): involved in, IEA
- SKIV2L (Ski2 like RNA helicase): involved in, IEA

Identifier: GO:0070481
Synonyms: non-stop decay; non-stop mRNA decay; nonstop mRNA decay; nuclear-transcribed mRNA breakdown, non-stop decay; nuclear-transcribed mRNA catabolism, non-stop decay; nuclear-transcribed mRNA degradation, non-stop decay
Parent terms: is a nuclear-transcribed mRNA catabolic process
